Organism: Caenorhabditis elegans
Source: WormEnrichr library Anatomic Associations WormBase 2018
Set type: genes associated with an anatomical structure

Genes (21):
egl-43, flp-1, che-7, flp-18, glr-2, lim-6, sra-11, syg-1, twk-3, efn-2, eat-4, glr-1, tba-9, nhr-83, rab-6.1, lin-12, npr-1, acc-2, pag-3, wrk-1, top-1

Gene list: RIG(WBbt:0006836)
